Lung cancer in father 20107 3
Homo sapiens, Enrichr library UK Biobank GWAS v1

Set type: genes mapped to variants associated with a trait
Resource: https://www.ukbiobank.ac.uk/tag/gwas/

Genes (17):
- ASS1 (argininosuccinate synthase 1)
- BAG6 (BAG cochaperone 6)
- BRCA2 (BRCA2 DNA repair associated)
- CHRNA5 (cholinergic receptor nicotinic alpha 5 subunit)
- FAM20A (FAM20A golgi associated secretory pathway pseudokinase)
- HLA-A (major histocompatibility complex, class I, A)
- HLA-B (major histocompatibility complex, class I, B)
- HLA-DQA1 (major histocompatibility complex, class II, DQ alpha 1)
- HLA-DQB1 (major histocompatibility complex, class II, DQ beta 1)
- HNF4G (hepatocyte nuclear factor 4 gamma)
- IREB2 (iron responsive element binding protein 2)
- OR2H1 (olfactory receptor family 2 subfamily H member 1)
- PSORS1C1 (psoriasis susceptibility 1 candidate 1)
- PSORS1C2 (psoriasis susceptibility 1 candidate 2)
- RAD52 (RAD52 DNA repair protein)
- TNXB (tenascin XB)
- ZNF322 (zinc finger protein 322)
